Organism: Homo sapiens
Source: UniBind robust binding sites (part 3 of 7)
Method: ChIP-seq peaks with a well-placed motif match, within 1000 bases of a transcription start site; from most of the collection's experiments

Genes with a site, most supported first, continued:
ENSG00000268957, ENSG00000269388, LINC01530, ZNF432, AC011468.5, PPP2R1A, ZNF766, ZNF83, ZNF321P, ZNF331, PRPF31, TFPT, TSEN34, LAIR1, LILRP2, EPS8L1, PPP1R12C, AC010327.8, ENSG00000267110, DNAAF3, LOC124904795, AC010327.5, AC010327.7, HSPBP1, BRSK1,
RPL28, ISOC2, NAT14, ZNF787, ZNF460, ZNF460-AS1, ZNF772, ENSG00000268163, ENSG00000268266, ZNF549, ZNF550, ZNF671, ZNF776, ENSG00000268750, ZNF587B, ZNF587, ZNF329, ZNF274, ZNF584, ENSG00000232098, ZNF324B, EIPR1, ADI1, LOC124907725, ASAP2,
E2F6, GREB1, WDR35, WDR35-DT, SF3B6, PFN4, ITSN2, NCOA1, ADGRF3, KHK, GTF3C2, GTF3C2-AS2, NRBP1, ZNF512, ENSG00000259080, PPP1CB, LOC100505774, SPDYA, AC097724.1, TRMT61B, YPEL5, RMDN2, HNRNPLL, GEMIN6, AC010883.3,
LRPPRC, ENSG00000288707, MSH6, LOC105374593, NRXN1, PSME4, CIMIP6, EML6, RTN4, CCDC88A, VRK2, AC068193.1, XPO1, CCT4, COMMD1, MDH1, WDPCP, LINC02245, LOC105369167, PNO1, DNAAF10, PPP3R1, PPP3R1-AS1, NFU1, ANXA4,
GMCL1, PCBP1, TEX261, LOC105374796, ENSG00000258881, ZNF638, DYSF, SFXN5, FBXO41, INO80B, INO80B-WBP1, MOGS, AC005041.5, DOK1, MRPL19, TGOLN2, ENSG00000290110, USP39, C2orf68, IMMT, AC009309.1, CHMP3, RNF103, KRCC1, ENSG00000290104,
ZNF892, ENSG00000289370, CNNM3, ENSG00000289135, ANKRD36B, UNC50, COA5, TSGA10, AC079447.1, C2orf15, LIPT1, ENSG00000273155, REV1, PDCL3, RPL31, AC016738.1, RNF149, MIR5696, LIMS1, MTLN, BCL2L11, TMEM87B, AC093675.1, CHCHD5, IL1RN,
PSD4, MIR1302-3, ENSG00000287165, WASH2P, ACTR3, AC110769.2, ENSG00000226856, EPB41L5, TMEM185B, GYPC, AC068282.2, MIR4783, WDR33, UGGT1, ENSG00000289982, ENSG00000223631, CCNT2, ENSG00000224043, LCT-AS1, MCM6, ORC4, MBD5, MMADHC, MMADHC-DT, RBM43,
STAM2, AC079790.2, NR4A2, ACVR1, MARCHF7, AC009961.1, RBMS1, PSMD14-DT, PSMD14, TTC21B, STK39, SPC25, BBS5, ENSG00000251569, SSB, MYO3B-AS1, GAD1, AC007405.2, TLK1, CYBRD1, DLX2, DLX2-DT, AC104088.3, CDCA7, LOC100289479,
WIPF1, CHRNA1, AC079305.1, AGPS, AGPS-DT, CCDC141, ITGA4, DNAJC10, DUSP19, ZC3H15, WDR75, ENSG00000288866, SLC40A1, HIBCH, NAB1, AC006460.2, STAT1, MYO1B, MYO1B-AS1, SLC39A10, GTF3C3, COQ10B, ENSG00000284084, ENSG00000290905, CLK1,
NIF3L1, PPIL3, TMEM237, AC007279.2, SUMO1, FASTKD2, MDH1B, KLF7, ENSG00000229647, ENSG00000223725, CREB1, FZD5, PLEKHM3, CPS1, LANCL1, SNHG31, FN1, ENSG00000230695, SMARCAL1, ENSG00000235042, RUFY4, CXCR2, AAMP, PNKD, RNF25,
STK36, ABCB6, DNAJB2, SPEG, WDFY1, ENSG00000286239, TRIP12, FBXO36, SLC16A14, ENSG00000289157, ENSG00000230385, GPR55, NUCLEOLIN, LINC00471, NMUR1, ENSG00000289018, INPP5D, ATG16L1, MSL3P1, ENSG00000279809, UBE2F-SCLY, SCLY, LINC02610, AC012485.1, HES6,
PER2, ENSG00000283635, ASB1, AC016999.1, HDAC4, HDAC4-AS1, DUSP28, PPP1R7, PASK, FARP2, ENSG00000233806, SOX12, SRXN1, FAM110A, PSMF1, AL110114.1, SNPH, FKBP1A, ENSG00000274322, MIR6869, NSFL1C, STK35, ZNF343, NOP56, MIR1292,
ATRN, SPEF1, RNF24, LINC00654, AL023913.1, TASP1, KIF16B, SNRPB2, AL034428.1, DSTN, SEC23B, DTD1, KIZ, ACSS1, ENTPD6, PYGB, ABHD12, GINS1, NINL, NANP, ZNF337-AS1, ASXL1, MAPRE1, CDK5RAP1, ENSG00000288878,
ZNF341, LOC124904890, MYH7B, GSS, ROMO1, NFS1, PHF20, SCAND1, EPB41L1, AAR2, TGIF2, DLGAP4-AS1, SAMHD1, MANBAL, BPI, SNHG17, MAFB, PKIG, STK4, SLPI, ACOT8, ZSWIM3, ZNF335, ELMO2, ZNFX1,
ZFAS1, SNORD12C, ENSG00000274760, ENSG00000277830, KCNB1, SPATA2, SNAI1, PEDS1-UBE2V1, PEDS1, ADNP, ADNP-AS1, TSHZ2, CASS4, ENSG00000124097, ENSG00000225806, PPP1R3D, SLCO4A1, AL357033.3, ENSG00000277496, NTSR1, TCFL5, DIDO1, SLC17A9, YTHDF1, NKAIN4,
ARFGAP1, ENSG00000268858, ZNF512B, TCEA2, ATP5PF, GABPA, ADAMTS1, HEMK2, LTN1, RWDD2B, SOD1, ENSG00000234509, URB1, ENSG00000256073, EVA1C, SYNJ1, PAXBP1-AS1, ITSN1, CRYZL1, ENSG00000237945, CBR3, HLCS, RNU6-696P, DSCR9, ENSG00000289445,
ENSG00000235888, GET1, GET1-SH3BGR, LCA5L, SH3BGR, BACE2, MIR3197, RNA5SP492, NDUFV3, AP001046.1, LINC01679, PTTG1IP, ENSG00000289009, PCBP3, PRMT2, CECR2, PEX26, AC016027.1, ENSG00000288683, SEPTIN5, TRMT2A, RANBP1, LINC01637, P2RX6, ENSG00000284130,
ENSG00000284630, PPIL2, PPM1F, ENSG00000224086, IGLV1-47, IGLV7-46, IGLV1-40, IGLJ5, GNAZ, ENSG00000234928, LOC124900476, IGLL1, C22orf15, DERL3, MIF, SPECC1L, ENSG00000215464, SPECC1L-ADORA2A, ADORA2A, KIAA1671, HPS4, RHBDD3, EWSR1, HORMAD2-AS1, CASTOR1,
PES1, DUSP18, MORC2-AS1, SMTN, SELENOM, RNU6-1128P, ENSG00000227813, ENSG00000230866, Z82244.1, APOL6, RBFOX2, AL022313.2, TXN2, DMC1, CBX6, APOBEC3C, ENSG00000284554, ATF4, GRAP2, SGSM3, RBX1, RANGAP1, SNU13, C22orf46P, SREBF2,
NAGA, Z99716.2, NDUFA6, NDUFA6-DT, POLDIP3, Z93241.1, RNU12, TTLL1, BIK, TTLL12, RTL6, PRR5, ATXN10, ENSG00000226954, BX539320.1, MLC1, MOV10L1, TRABD, TYMP, SYCE3, ARSA, ENSG00000289244, TRNT1, CRBN, ITPR1-DT,
EGOT, SRGAP3, SRGAP3-AS4, THUMPD3-AS1, BRPF1, RPUSD3, CRELD1, BRK1, IQSEC1, ENSG00000228242, ENSG00000290044, XPC, LSM3, DPH3, OXNAD1, AC090948.2, LOC105376975, SGO1, ENSG00000231304, UBE2E1, ENSG00000223791, EOMES, CMC1, ZCWPW2, TGFBR2,
OSBPL10, CMTM7, CRTAP, ARPP21, GOLGA4, GOLGA4-AS1, VILL, SCN11A, WDR48, GORASP1, TTC21A, ENSG00000284669, MYRIP, EIF1B, ENTPD3-AS1, AC099541.1, ULK4, SS18L2, ENSG00000289558, SNRK, C3orf86P, ZKSCAN7, EXOSC7, LARS2, NBEAL2,
KIF9, KLHL18, SCAP, DHX30, CDC25A, TREX1, UQCRC1, ARIH2, ARIH2OS, WDR6, IMPDH2, AC137630.3, QRICH1, ENSG00000290315, USP19, C3orf62, USP4, DAG1, RNF123, IP6K1, MIR5193, CAMKV, RBM6, MIR5787, GNAI2,
IFRD2, ZMYND10, C3orf18, MAPKAPK3, TEX264, LOC124906237, PARP3, RRP9, ENSG00000280422, GLYCTK, NEK4, SFMBT1, RFT1, PRKCD, TKT, SELENOK, ENSG00000289063, SLMAP, RPP14, HTD2, KCTD6, AC116036.2, SCAANT1, PSMD6, SLC25A26,
MIR1284, LINC00877, LINC00506, CHMP2B, MIR4795, C3orf38, CRYBG3, ENSG00000282527, RIOX2, ST3GAL6, ENSG00000184220, NIT2, SENP7, TRMT10C, ALCAM, BBX, LINC01215, SLC35A5, ATG3, RMP64, NEPRO-AS1, SPICE1, ENSG00000285943, USF3, GRAMD1C,
ZDHHC23, AC128687.2, ARHGAP31, TIMMDC1, ENSG00000272662, ADPRH, ENSG00000272967, NDUFB4, EAF2, IQCB1, KPNA1, LOC107984000, PDIA5, SEC22A, SNX4, OSBPL11, TXNRD3, RUVBL1, EEFSEC, RAB7A, ENSG00000289351, LINC02014, AC130888.1, PIK3R4, CDV3,
SRPRB, AC080128.2, PCCB, RBP1, PLS1, U2SURP-AS1, CHST2, PLSCR1, HLTF, HLTF-AS1, EIF2A, ERICH6, ERICH6-AS1, DHX36, ENSG00000240875, CCNL1, RSRC1, IFT80, SMC4, PPM1L, ENSG00000260572, TERC, Telomerase-vert, TNIK, ENSG00000279673,
FNDC3B, ZNF639, GNB4, RPL29P34, MTHFD2P7, ATP11B, B3GNT5, SNHG33, KLHL6, KLHL24, PARL, RPSAP31, ENSG00000283765, AP2M1, POLR2H, EHHADH, MIR5588, SENP2, ETV5, GPS2P2, SNORD2, TPRG1, ENSG00000234076, LOC102724877, LOC124909475,
AC069213.1, TFRC, FBXO45, WDR53, NRROS, ENSG00000288990, AC128709.1, DRC9, LMLN, ENSG00000226435, ENSG00000291192, ZNF721, ABCA11P, CTBP1, TACC3, TMEM129, POLN, HAUS3, ENSG00000290263, MXD4, RNF4, NOP14, GRK4, NSG1, MRFAP1L2,
LINC02482, KIAA0232, CFAP184, RNA5SP152, TRMT44, ZNF518B, ENSG00000287154, BOD1L1, MIR5091, ENSG00000250634, BST1, FGFBP2, NCAPG, DCAF16, DHX15, SEPSECS, ENSG00000281501, STIM2, TLR1, RFC1, RBM47, APBB2, SLC30A9, SHISA3, ATP8A1,
ENSG00000260519, GNPDA2, ATP10D, ENSG00000286294, SLAIN2, OCIAD1, EXOC1, CRACD, YTHDC1, RUFY3, AC009570.1, CXCL2, ENSG00000289241, G3BP2, NAAA, SEPTIN11, ENSG00000289586, CCNI, ENSG00000289496, CCNG2, LOC101928893, ANTXR2, HNRNPD, ENSG00000272677, LIN54,
COQ2, GPAT3, ARHGAP24, ENSG00000284968, KLHL8, HSD17B11, SPP1, ADH5, LOC100507053, DAPP1, DDIT4L, DDIT4L-AS1, PPP3CA, BANK1, CISD2, CXXC4-AS1, AC004053.1, ELOVL6, ANK2, CAMK2D, PRSS12, ARLN, MAD2L1, ENSG00000250938, TNIP3,
ANKRD50, SCLT1, C4orf33, SLC7A11, ENSG00000286320, SCOC, ENSG00000196951, NOAZFP, SLC10A7, TMEM184C, ENSG00000251298, ARHGAP10, LRBA, RPS3A, FBXW7, MIR4453HG, MIR4453, C4orf46, ETFDH, FNIP2, DDX60L, CBR4, ENSG00000251445, SAP30, SAP30-DT,
AGA, CDKN2AIP, CASP3, ACSL1, MIR3945HG, SNX25, FRG1, FRG1-DT, ENSG00000248925, PDCD6, PDCD6-AHRR, EXOC3, ENSG00000221990, ZDHHC11B, LOC124906471, NDUFS6, ROPN1L, ENSG00000250600, ANKRD33B, DAP, DAP-DT, TARS1, ENSG00000249572, LOC124900957, ENSG00000290548,
NADK2, SLC1A3-AS1, NIPBL-DT, NIPBL, LIFR, LIFR-AS1, MIR3650, RICTOR, ENSG00000289196, PTGER4, ENSG00000289540, TTC33, PRKAA1, ENSG00000288911, AC008875.3, ANXA2R-AS1, TMEM267, AC114956.3, PAIP1, PARP8, SNX18, ENSG00000240535, ANKRD55-AS1, ANKRD55, MAP3K1,
ZSWIM6, ENSG00000288936, IPO11, HTR1A, SREK1IP1, CWC27, PPWD1, CENPK, SREK1, AC025442.1, MAST4, ENSG00000229666, CCNB1, AC010273.2, CDK7, AK6, RAD17, TAF9, MRPS27, ARHGEF28, HEXB, CERT1, POLK, IQGAP2, WDR41,
LHFPL2, ARSB, MTX3, SSBP2, XRCC4, TMEM167A, CETN3, CETN3-AS1, SLF1, KIAA0825, AC025766.1, MCTP1, GPR150, RHOBTB3, GGCTP1, ELL2, AC104123.1, FABP5P5, ENSG00000251553, CHD1, LOC100289230, ENSG00000224032, MCC, CCDC112, CDO1,
HINT1, SLC22A4, LINC02863, SOWAHA, SHROOM1, AFF4, AFF4-DT, ZCCHC10, ENSG00000287054, C5orf15, PPP2CA, MIR3661, ENSG00000270177, ENSG00000272772, CDKL3, C5orf24, PCBD2, ENSG00000279799, FAM13B, ENSG00000246323, REEP2, ETF1, ENSG00000289155, CTNNA1, SNHG4,
SPATA24, PURA, ANKHD1, ANKHD1-DT, ANKHD1-EIF4EBP3, APBB3, SLC35A4, MIR6831, ENSG00000288892, DIAPH1, ENSG00000228737, ENSG00000289478, RNF14, ARHGAP26, ADRB2, GRPEL2, ENSG00000285736, PPARGC1B, MFAP3, FAM114A2, MRPL22, HAVCR2, SLU7, MIR3142HG, MAT2B,
RARS1, DOCK2, BOD1, LINC01484, CPEB4, NSG2, HRH2, SIMC1, NOP16, HIGD2A, CLTB, SNCB, EIF4E1B, GRK6, ENSG00000279821, RMND5B, ZNF354A, ZNF354C, RUFY1, MAPK9, MAPK9-DT, LINC00847, HEIH, TRIM52, ENSG00000248275,
EXOC2, ENSG00000271727, LINC01600, LINC02521, WRNIP1, SERPINB9, LINC01011, RIPK1, ECI2, AL136309.4, RPP40, LYRM4-AS1, LY86, ENSG00000288860, BLOC1S5, BLOC1S5-TXNDC5, TFAP2A-AS2, SMIM13, PAGE4P1, TMEM170B, GFOD1, SIRT5, RNF182, CD83, STMND1,
KDM1B, GMNN, CARMIL1, ENSG00000242387, ENSG00000291338, ENSG00000289117, H2BC5, H3C4, H4C5, H2BC8, H2AC9P, H3C7, H4C8, ENSG00000289447, LOC105374988, ZNF391, H4C11, H1-5, ZKSCAN8, LINC00533, LINC02569, GNL1, ABCF1, ENSG00000290047, MDC1,
TUBB, IER3, GTF2H4, ENSG00000288473, HCG27, AL662844.4, MICA, ENSG00000288587, MICB, MICB-DT, TNF, LST1, CSNK2B, GPANK1, ENSG00000263020, ABHD16A, CLIC1, SNORD48, SNHG32, NEU1, ATF6B, PPT2, PPT2-EGFL8, LOC100507547, ENSG00000285085,
TAP2, ENSG00000250264, PSMB8-AS1, PSMB8, PSMB9, VPS52, RPS18, PFDN6, WDR46, MIR6834, DAXX, KIFC1, PHF1, CUTA, HMGA1, ILRUN, ILRUN-AS1, BLTP3A, CDKN1A, DINOL, C6orf89, CMTR1, ZFAND3, ZFAND3-DT, TREML2,
TREM1, TFEB, TAF8, TBCC, PEX6, ABCC10, GTPBP2, LINC03040, SLC35B2, RUNX2, ENSG00000271857, EFHC1, TRAM2, TRAM2-AS1, ENSG00000216775, LOC730101, CILK1, ELOVL5, LRRC1, LRRC1-DT, ZNF451, BAG2, ENSG00000226803, PRIM2, SMAP1,
OGFRL1, KCNQ5, MIR4282, CGAS, CD109, CD109-AS1, CDC50A, IRAK1BP1, TENT5A, IBTK, DOP1A, SNHG5, SLC35A1, ORC3, RARS2, PNRC1, PM20D2, PM20D2-AS1, MDN1, MANEA, MANEA-DT, UFL1, ENSG00000233797, POU3F2, FBXL4,
PNISR, ENSG00000228506, POPDC1, POPDC1-AS1, PREP, ENSG00000284999, PRDM1, SCML4, AFG1L, ENSG00000287044, ARMC2, CD164, AL359711.2, CDC40, CDK19, AMD1, REV3L, TRAF3IP2-AS1, TUBE1, FAM229B, ASF1A, RNF146, ECHDC1, AKAP7, STX7,
LOC124901407, PDE7B, LOC101928373, PEX7, HEBP2, ENSG00000215878, NHSL1, AIG1, FUCA2, EPM2A, AL023806.1, SASH1, ENSG00000236591, ULBP1, RAET1K, TFB1M, ARID1B, SYNJ2, SRP72P2, DYNLT1, RSPH3, TAGAP-AS1, MRPL18, TCP1, PACRG,
PRKN, QKI, ENSG00000270419, MPC1, ENSG00000261420, RNASET2, PHF10, FAM120B, LFNG, AC092428.1, AC006483.2, CYTH3, DAGLB, KDELR2, RPA3, COXFA4, AC007029.1, PHF14, LOC317727, SNX13, ENSG00000279048, POLR1F, ENSG00000105889, NUP42, CCDC126,
LOC107986777, OSBPL3, CYCS, ENSG00000289053, SKAP2, HOXA-AS3, ENSG00000243766, FKBP14, MTURN, LOC105375216, ZNRF2, LSM5, ENSG00000237004, KBTBD2, NT5C3A, ENSG00000228015, SEPTIN7, SEPTIN7-DT, AOAH, TRG-AS1, CDK13, ENSG00000259826, GLI3, COA1, DBNL,
ENSG00000288746, POLM, ZMIZ2, ENSG00000289251, C7orf57, SEC61G, SEC61G-DT, SUMF2, ZNF736, ENSG00000239985, CCT6A3P, ZNF92, ENSG00000289177, GTF2IRD1P1, POM121, AC211476.2, NSUN5, ENSG00000277072, ENSG00000289346, ENSG00000290833, ENSG00000242073, POM121C, TMEM120A, ENSG00000289059, ZP3,
FGL2, PTPN12, SEMA3A, TMEM243, ABCB4, AKAP9, PEX1, RBM48, SAMD9, SLC25A13, TRRAP, ARPC1A, ENSG00000284292, LOC105375421, ZNF789, ZNF655, ENSG00000272647, LOC105375423, ZNF3, MCM7, AP4M1, MBLAC1, AC073842.2, STAG3, GPC2,
CASTOR3P, MEPCE, MOSPD3, GNB2, TRIP6, MIR6875, UFSP1, MUC12-AS1, TRIM56, PLOD3, ZNHIT1, PRKRIP1, ENSG00000290830, ALKBH4, LRWD1, MIR5090, NAPEPLD, DPY19L2P2, PMPCB, SRPK2, AC005050.3, CTB-30L5.1, SAMTOR, MDFIC, CAPZA2,
ST7-OT4, ENSG00000275359, ENSG00000277583, ENSG00000273571, ENSG00000276100, IQUB, PRRT4, ATP6V1F, LOC105375501, ENSG00000290319, CEP41, MKLN1-AS, LOC729998, MIR3654, TMEM140, MTPN, ENSG00000289600, UBN2, KDM7A, KDM7A-DT, RNU6-797P, RNU1-58P, BRAF, AGK, AGK-DT,
SSBP1, WEE2-AS1, EPHA1-AS1, ZNF282, AC073314.1, ACTR3C, LRRC61, ENSG00000188707, GIMAP6, GIMAP5, CHPF2, XRCC2, RNF32, RNF32-DT, MNX1, ENSG00000243479, ESYT2, VIPR2, ZNF596, ENSG00000223508, AC004908.2, KBTBD11, ENSG00000291048, PRAG1, ENSG00000254091,
XKR6, FAM167A, CTSB, ENSG00000255144, ZDHHC2, ASAH1, NAT1, EGR3, LOC105379321, TNFRSF10B, TNFRSF10D, DOCK5, AC011726.3, DPYSL2, PBK, LOC100130612, EIF4EBP1, LETM2, TACC1, KAT6A, THAP1, ENSG00000286837, ENSG00000290028, AC024451.4, UBE2V2,
ENSG00000289275, AC064807.3, RNU6ATAC32P, TGS1, TMEM68, ENSG00000287301, SDCBP, MYBL1, MCMDC2, TCF24, TRAM1, LACTB2-AS1, STAU2, HNF4G, HEY1, LINC01607, ZNF704, SNX16, LINC02235, E2F5, AC011773.1, ENSG00000260493, CA13, ENSG00000258256, OSGIN2,
TMEM64, LOC124906712, OTUD6B, OTUD6B-AS1, TRIQK, AC084346.1, PDP1, MIR378D2HG, TP53INP1, PTDSS1, CPQ, RPL30, ENSG00000288752, FBXO43, SPAG1, RNF19A, UBR5, KLF10, EIF3E, EIF3H, UTP23, MED30, ENSG00000225885, AC016405.2, DERL1,
AC068228.3, ATAD2, NTAQ1, FBXO32, TRIB1, PCAT2, LOC124902026, TMEM71, PTCSC1, SLA, ST3GAL1, ENSG00000261220, ZFAT, ZFP41, ENSG00000264668, ZNF696, ENSG00000272172, RHPN1, RHPN1-AS1, ZC3H3, RN7SKP175, AC067930.8, NAPRT, ENSG00000279605, PUF60,
ENSG00000287222, PLEC, HSF1, BOP1, DGAT1, ADCK5, PPP1R16A, ZNF517, KANK1, DMRT2, AK3, PDCD1LG2, CNTLN, CAAP1, CHMP5, BAG1, UBE2R2, DCAF12, MYORG, DCTN3, SIGMAR1, SPATA31G1, VCP, AL133410.2, RECK,
RNF38, MELK, ZCCHC7, LOC105376034, FBXO10, TOMM5, ENSG00000256966, FRMPD1, DCAF10, ENSG00000180071, ENSG00000204860, FRG1HP, RNA5SP283, LINC01410, AL512625.3, PABIR1, CEMIP2, TRPM6, C9orf40, ENSG00000203321, RFK, GNAQ, CEP78, ENSG00000289440, PSAT1,
GOLM1, ISCA1, AL353752.2, SECISBP2, ENSG00000285907, ENSG00000289123, CENPP, NOL8, ZNF484, FGD3, MIRLET7A1HG, AL133477.2, AL133477.3, HABP4, AL590705.1, ENSG00000254483, SUGT1P4-STRA6LP, TRIM14, CORO2A, TBC1D2, ZNF189, PGAP4, RNF20, NIPSNAP3A, CT70,
FSD1L, TMEM38B, DNAJC25, DNAJC25-GNG10, LRRC37A5P, KIAA1958, ENSG00000230185, BSPRY, ALAD, RGS3, TRIM32, ASTN2, TRAF1, GSN, ZBTB26, PSMB7, ARPC5L, SCAI, ENSG00000229582, AL356309.2, ZBTB43, RALGPS1, NIBAN2, STXBP1, TOR2A,
SH2D3C, SLC25A25, NAIF1, PTGES2, PTGES2-DT, MIR199B, MIR3154, CERCAM, NUP188, DOLK, AL353803.5, UBE2V1P4, BARHL1, GFI1B, RALGDS, MED22, RPL7A, SNORD24, LINC02846, INPP5E, ENSG00000272679, ENSG00000273066, TRAF2, MIR4479, C8G,
EHMT1, ARRDC1-AS1, GTPBP6, P2RY8, TCEANC, RAB9A, OFD1, TRAPPC2, SCML1, ACOT9, KLHL15, ENSG00000289570, JADE3, ELK1, SUV39H1, PRAF2, ARHGEF9, LOC128031833, LAS1L, TIMM8A, TCEAL8, LL0XNC01-250H12.3, TSC22D3, TRPC5OS, WDR44,
SEPTIN6, ENSG00000279601, UPF3B, ENSG00000101883, NKAPP1, THOC2, CHCHD2P1, UTP14A, AIFM1, AL139234.1, SLC25A14, PABIR3, SMIM10, ARHGEF6, EOLA1-DT, CD99L2, HMGB3, HCFC1, TMEM187, ATP6AP1, ATP6AP1-DT, FUNDC2, VAMP7, IL9R, DDX3Y,
EIF1AY, TTTY10, SAMD11, ISG15, AL645608.1, ACAP3, PUSL1, TMEM278, AL691432.2, SLC35E2B, FAAP20, PRXL2B, ENSG00000289610, WRAP73, ENSG00000227589, C1orf174, ENSG00000289893, ICMT, ICMT-DT, ZBTB48, RPL37P9, LOC124900441, SPSB1, TMEM201, PIK3CD,
AL357140.4, LZIC, NMNAT1, AL357140.2, KIF1B, DFFA, MTOR, FBXO6, CLCN6, RNU5E-4P, TMEM51, TMEM51-AS1, DNAJC16, FBLIM1, ZBTB17, HSPB7, CLCNKB, NECAP2, RNU1-2, SDHB, ARHGEF10L, MUL1, PINK1, MIR6084, SH2D5,
AL663074.1, RAP1GAP, CDC42, ENSG00000285752, C1QC, ELOA, CNR2, SRRM1, ENSG00000284657, RSRP1, AL031432.3, TMEM50A, ZNF593, SH3BGRL3, CD52, GPN2, NUDC, SYTL1, WASF2, AL445490.1, PPP1R8, ENSG00000286433, EYA3, AL353622.2, SESN2,
SNHG12, SNORA44, SNORA16A, AC092265.1, PUM1, PEF1, ENSG00000235790, AC114488.3, LCK, BSDC1, TSLIG1, RNF19B, ZMYM4, NCDN, KIAA0319L, PSMB2, CLSPN, ADPRS, CDCA8, AL354702.2, RRAGC, RRAGC-DT, BMP8A, HEYL, TRIT1,
CAP1, RLF, SMAP2, ZFP69B, ZFP69B-DT, NFYC, CITED4, PPIH, ZNF691, ZNF691-DT, ATP6V0CP4, ELOVL1, ENSG00000288772, MED8, SZT2, RNU5D-1, PLK3, DYNLT4, BTBD19, ENSG00000290041, AKR1A1, LRRC41, UQCRH, TAL1, ELAVL4,
ENSG00000237130, TUT4, COA7, PODN, ENSG00000225632, USP24, ENSG00000228121, PATJ, ENSG00000271200, L1TD1, KANK4, DOCK7, DOCK7-DT, ALG6, ITGB3BP, EFCAB7, AK4, LEPR, LEPROT, AL513493.1, DYNLT5, SERBP1, GADD45A, CTH, AL513166.1,
AC092813.2, PIGK, ENSG00000289212, NSRP1P1, IFI44L, LINC01361, ENSG00000271576, BCL10, ENSG00000223653, AC092807.2, ZNHIT6, SH3GLB1, CLCA4-AS1, LOC100421468, LOC100421465, GTF2B, KYAT3, RBMXL1, GBP2, ENSG00000289582, GBP4, AC099063.4, AC099063.1, AL596214.1, ZNF326,
ENSG00000228175, BRDT, BTBD8, H3P3, EVI5, MTF2, DNTTIP2, SLC44A3, CNN3, RWDD3, RWDD3-DT, DPYD, ENSG00000288810, AGL, DBT, ENSG00000230287, VAV3, CFAP276, PSMA5, AMPD2, GSTM3, STRIP1, LOC105378895, KCNA2, LRIF1,
AL360270.3, DENND2D, CHI3L2, DDX20, LOC101928718, CTTNBP2NL, PHTF1, DCLRE1B, AP4B1, HIPK1-AS1, SYT6, DENND2C, NRAS, SIKE1, SYCP1, NGF-AS1, AL049825.1, VANGL1, ATP1A1-AS1, CD58, IGSF3, PTGFRN, WDR3, GDAP2, SPAG17,
LOC105378930, WARS2, WARS2-AS1, ZNF697, NOTCH2, ENSG00000223804, ENSG00000290569, NBPF8, RNVU1-19, AC253572.2, ENSG00000281741, RNVU1-4, FCGR1BP, SRGAP2C, RUMY2, RNVU1-17, RNVU1-23, ENSG00000290735, AC246680.1, ENSG00000234571, H3-7, RNVU1-15, ENSG00000233586, AC246785.3, NBPF15,
RNVU1-14, AC245014.3, NBPF20, RNVU1-31, NBPF25P, NUDT17, PIAS3, LIX1L-AS1, RBM8A, ENSG00000280778, RNVU1-6, ENSG00000233396, AC239799.2, NOTCH2NLA, RNVU1-8, CCT8P1, RNVU1-7, RNVU1-21, MIR5087, NBPF9, ENSG00000274265, ENSG00000289614, AC242842.1, ENSG00000284964, LINC00869,
LOC124904411, H2BC21, H2AC20, H2AC21, APH1A, ECM1, ENSG00000203804, RN7SL473P, HORMAD1, CTSS, CTSK, ARNT, ANXA9, PRUNE1, AL592424.1, TIPE2, PI4KB, AL391069.3, PSMB4, POGZ, SNX27, C2CD4D, S100A5, S100A16, CHTOP,
ENSG00000271853, AL162258.2, SLC27A3, UBAP2L, LTAP1, ATP8B2, IL6R-AS1, UBE2Q1, KCNN3, SHC1, CKS1B, MIR4258, DPM3, THBS3-AS1, MIR92B, ENTREP3, FDPS, AL353807.2, RIT1, GLMP, NAXE, AL590666.3, SH2D2A, ARHGEF11, FCRL2,
OR10T2, PYHIN1, ENSG00000290105, SLAMF7, TSTD1, ENSG00000270149, ENSG00000228917, KLHDC9, PFDN2, NIT1, USP21, AL590714.1, FCER1G, TOMM40L, MIR5187, AL592295.4, AL592295.5, FCGR2A, FCRLA, FCRLB, ATF6, ATF6-DT, AL356441.1, GPA33, ENSG00000272205,
CD247, AL359962.3, MPC2, DCAF6, ENSG00000289466, BLZF1, NME7, CCDC181, SLC19A2, Z99572.1, F5, SCYL3, ENSG00000213060, ENSG00000181101, ENSG00000224968, RASAL2, RASAL2-AS1, RALGPS2, TOR3A, AXDND1, TDRD5, ENSG00000270711, RGL1, ENSG00000273004, ENSG00000223847,
RGS1, LOC107985241, RO60, UCHL5, LHX9, NEK7, DDX59, DDX59-AS1, CSRP1, CSRP1-AS1, NAV1, IPO9, IPO9-AS1, PPP1R12B, ENSG00000214796, KLHL12, ENSG00000231547, MYBPH, LINC01353, ENSG00000288925, BTG2, BTG2-DT, LAX1, SNRPE, ENSG00000237379,
REN, PPP1R15B, ENSG00000288934, ENSG00000225063, AVPR1B, AVPR1B-DT, RUMY1, SRGAP2, IKBKE, AC244034.2, FCAMR, C4BPB, CD34, HSD11B1, C1orf74, HHAT, ENSG00000288738, LPGAT1, LPGAT1-AS1, FLVCR1, FLVCR1-DT, ENSG00000282718, VASH2, RPS6KC1, KRT18P12,
CENPF, LYPLAL1, LYPLAL1-DT, EPRS1, MTARC2, LINC02817, AL359979.1, ENAH, ENSG00000289602, SDE2, ENSG00000289341, H3-3A, LINC01703, STUM, ZNF678, ARF1, C1orf35, ENSG00000280157, AL136379.1, OBSCN-AS1, TRIM11, AL139288.1, RHOU, TMEM78, URB2,
GALNT2, PGBD5, LOC124904544, AGT, LOC124904546, GNPAT, FSAF1, SIPA1L2, MAP10, NTPCR, MAP3K21, RPS15P2, AL355472.2, ENSG00000282097, ERO1B, ACTN2, LINC01139, AL359551.1, CHRM3-AS2, EXO1, ENSG00000288723, SDCCAG8, CEP170, ENSG00000224727, ENSG00000289055,
DRC8, SMYD3, ENSG00000252011, FGFR3P6, RNA5SP82, ENSG00000227671, TRIM58, PGBD2, ENSG00000289597, ENSG00000289882, ENSG00000289994, RNU6-163P, AKR1C1, U8, AL355303.1, ASB13, TASOR2, FBH1, ANKRD16, RPL32P23, ENSG00000289934, PRKCQ, PRKCQ-AS1, SFMBT2, KIN,
ATP5F1C, TAF3, GATA3, CELF2, SUV39H2, ENSG00000272853, RPP38, RPP38-DT, PTER, RSU1, LOC105376435, TRDMT1, NSUN6, AL158211.4, AL158211.3, OTUD1, AL512603.2, GPR158, ENSG00000284951, ACBD5, AL359546.1, LOC124906892, ENSG00000289412, ENSG00000233825, LINC00838,
ENSG00000290535, SEPTIN7P9, ENSG00000230555, ZNF487, ENSG00000226808, NCOA4, ARHGAP22, AC069547.2, SLC16A9, CDK1, RHOBTB1, LOC107984236, NRBF2, JMJD1C-AS1, AC022387.2, LOC105378333, AL133551.1, ATOH7, RUFY2, SLC25A16, SRGN, NEUROG3, ENSG00000229097, EIF4EBP2, PALD1,
UNC5B, MIR7152, PSAP, ENSG00000230526, CHST3, SNX19P4, MCU, ENSG00000215086, PPP3CB, PPP3CB-AS1, SEC24C, LOC124902453, POFUT4, ENSG00000279689, CHCHD1, ENSG00000288823, ZSWIM8, CAMK2G, VCL, AP3M1, AC010997.3, ENSG00000272692, AC010997.5, ZCCHC24, AL512662.2,
SFTPD, ENSG00000235924, TMEM254, ENSG00000230091, ENSG00000226659, ENSG00000278333, GLUD1, MINPP1, ENSG00000286445, ATAD1, CFL1P1, PTEN, RNLS, ENSG00000289952, LIPN, ACTA2, LIPA, IFIT5, PANK1, ENSG00000232229, ENSG00000280560, HECTD2, FGFBP3, FGFBP3-AS1, BTAF1,
FFAR4, FRA10AC1, CC2D2B, BLNK, FRAT2, ENSG00000225850, RRP12, AL355490.2, ZFYVE27, ENSG00000278752, LOXL4, PYROXD2, GOT1, GOT1-DT, OLMALINC, ENSG00000289301, FBXL15, CUEDC2, TRIM8, ENSG00000272933, ARL3, SFXN2, PCGF6, TAF5, PDCD11,
ATP5MK, CALHM2, ENSG00000234699, MIR609, ITPRIP, MXI1, ENSG00000288938, CASP7, ABLIM1, ATRNL1, NANOS1, LINC03036, SFXN4, GRK5, RN7SL749P, RGS10, MCMBP, AC063960.1, TACC2, HMX2, CTBP2, AL157888.1, ENSG00000283141, GLRX3, LINC02870,
CALY, BET1L, RIC8A, MIR6743, AC136475.3, PGGHG, MIR210, MIR210HG, DEAF1, TMEM80, TALDO1, PANO1, RPLP2, ENSG00000287935, TSPAN32, C11orf21, CD81, PHLDA2, ART1, RHOG, MIR4687, ENSG00000221031, ENSG00000285498, TRIM34, CAVIN3,
TAF10, LINC02709, RNF141, IRAG1-AS1, ZBED5, ZBED5-AS1, AC124276.1, ENSG00000255400, BMAL1, ENSG00000290083, FAR1, ENSG00000254791, COPB1, CALCB, C11orf58, NCR3LG1, AC124798.2, NAV2, ENSG00000270607, GAS2, BBOX1, CCDC34, LIN7C, BDNF-AS, KIF18A,
METTL15, AC110058.1, ELP4, IMMP1L, PAX6, ENSG00000281880, ENSG00000285283, WT1-AS, WT1, QSER1, HIPK3, FBXO3, LINC02722, PDHX, APIP, SLC1A2, SLC1A2-AS2, FJX1, COMMD9, RAG2, HSD17B12, PRDM11, ENSG00000254427, LINC02716, CRY2,
PHF21A, MDK, AMBRA1, MADD, SPI1, SLC39A13, SLC39A13-AS1, PSMC3, KBTBD4, NDUFS3, CNOT12, AP000781.1, RTN4RL2, SLC43A1, YPEL4, CTNND1, ZFP91, ENSG00000255073, ENSG00000289621, FAM111A, AP002358.1, PFPLP, OSBP, ENSG00000255331, MS4A6A,
MS4A4A, MS4A7, MS4A14, MS4A15, CD5, PGA5, TMEM138, TMEM258, FEN1, MIR611, FADS1, ASRGL1, AP003306.2, AP003064.2, ROM1, EML3, B3GAT3, SNORA57, CSKMT, ENSG00000255432, C11orf98, UBXN1, ZBTB3, SLC3A2, NAA40,
OTUB1, ESRRA, RPS6KA4, MEN1, EHD1, BATF2, CDCA5, ZFPL1, SYVN1, SLC22A20P, FRMD8, ENSG00000289259, AP000769.2, SIPA1, SART1, RIN1, AP001107.5, PELI3, BBS1, SPTBN2, TOP6BL, RAD9A, RPS6KB2, CORO1B, AIP,
NUDT8, ACY3, ENSG00000250508, ENSG00000255606, LTO1, ENSG00000255539, SHANK2, NADSYN1, LAMTOR1, FOLR1, P2RY2, LOC124902709, P2RY6, RAB6A, MRPL48, DNAJB13, LOC100421622, KCNE3, TSKU, TSKU-AS1, PAK1, AP003680.1, NDUFC2, NDUFC2-KCTD14, GAB2,
NARS2, RAB30, RAB30-DT, ANKRD42, ANKRD42-DT, ENSG00000254699, EED, ENSG00000288809, HIKESHI, FZD4, FZD4-DT, SLC36A4, ENSG00000280167, AMOTL1, AP002383.2, ENSG00000245552, CEP57, MAML2, ARHGAP42-AS1, DYNC2H1, CASP4, CUL5, AP003307.1, EXPH5, RDX,
POU2AF1, SIK2, ENSG00000254450, CFAP68, FDXACB1, ENSG00000258529, PTS, NCAM1-AS2, REXO2, SIK3, AP000936.1, ENSG00000254678, PCSK7, RNF214, AP000757.2, FXYD6-AS1, MPZL3, CD3D, UBE4A, ENSG00000255239, HYOU1, USP2, ARHGEF12, TBCEL, LOC124902828,
RPL34P23, HSPA8, AP000926.2, CLMP, LOC124900305, OR8G2P, MSANTD2, MSANTD2-AS1, PUS3, DCPS, ST3GAL4, GSEC, ENSG00000289398, ETS1-AS1, AP000911.1, NCAPD3, ACAD8, THYN1, GLB1L3, ENSG00000289399, B3GAT1-DT, IQSEC3, NINJ2-AS1, AC004803.1, LINC00942,
CACNA2D4, AC005342.2, DCP1B, AC005342.1, AC005293.1, LOC124902860, TEAD4, CRACR2A, ENSG00000289105, CCND2, ENSG00000285901, ENSG00000272921, AC005840.2, CD27, LPAR5, COPS7A, AC125494.3, ENSG00000288814, PTMS, CD4, TPI1, LPCAT3, C1RL, C1RL-AS1, CLSTN3,
AC018653.3, RPS20P29, SLC2A14, ENSG00000290484, RPS20P28, ENSG00000255581, NECAP1, ENSG00000279865, FAM90A1, ALG1L10P, CLEC2B, GABARAPL1, KLRC4, ENSG00000255819, KLRC2, ENSG00000255641, YBX3, RNU7-60P, ENSG00000290048, CREBL2, GPR19, HTR7P1, AC023790.2, AEBP2, RECQL,
GOLT1B, ETNK1, ETNK1-DT, LINC02955, LINC00477, ENSG00000256852, ENSG00000255921, DNAI7, ETFRF1, RASSF8, ENSG00000271418, STK38L, AC087257.1, PTHLH, FAR2-AS1, TMTC1, IPO8, AC012673.1, ETFBKMT, ENSG00000257237, LRRK2, LINC01779, CNTN1, YAF2, AC009248.2,
ARID2, ENSG00000289229, SLC38A2, SLC38A2-AS1, AC121338.1, ASB8, ZNF641, AC090115.1, CACNB3, RND1, DRC2, RPL32P27, WNT10B, DDN, TUBA1A, ENSG00000257954, PRPF40B, ATF1, TMT1A, ENSG00000289695, AC068987.2, TMDD1, ACVRL1, TAMALIN, ATG101,
AC025259.1, ENSG00000257989, ENSG00000257830, TNS2-AS1, RARG, ATP5MC2, HOXC11, ENSG00000251151, MIR615, LOC100240735, ENSG00000257477, PDE1B, OR6C71P, TMT1B, ITGA7, RDH5, PYM1, AC025162.2, SUOX, ANKRD52, ATP5F1B, NACA, HSD17B6, PRIM1, ENSG00000278400,
STAT6, SHMT2, AC137834.2, COXFA4L2, INHBE, GLI1, MARS1, ENSG00000287908, CDK4, TSFM, MIRLET7IHG, RXYLT1, TBK1, AC135279.4, RASSF3, RASSF3-AS1, MSRB3, ENSG00000225422, HELB, LINC02420, ENSG00000251301, ENSG00000289173, NUP107, LOC100507250, LYZ

Transcription factor: MYB (MYB proto-oncogene, transcription factor)
